Organism: Homo sapiens
Source: Enrichr library GeneSigDB
Set type: gene signatures transcribed from tables of published papers
Resource: https://pubmed.ncbi.nlm.nih.gov/22110038/

Genes (50):
AC106788.1, ADAMDEC1, ADGRG2, ALPK2, ANKRD36B, APOE, ASB2, C3, CCL17, CCL18, CCL19, CD200, COL4A3, COL4A4, CXCL13, CYP7B1, DLL4, EXOC3L2, FAAH2, FDCSP, GGT6, GPNMB, KCNE2, KCNE4, KIAA0319L,
KLC3, MIR155HG, MMP9, MYO1C, ORAI1, PAPLN, PDZD7, PLCB4, RARRES2, RBM5, RPL23, SEMA5A, SLC35E4, SMIM43, SPOCK2, ST8SIA1, TIAM2, TMEM150C, TNFRSF25, TOX2, UBD, UBOX5, WNT5B, ZBTB32, ZNF563

Set: 18955564-TableS2b
Study: PMID:18955564
